Transcription factor: SMARCC1 (SWI/SNF related BAF chromatin remodeling complex subunit C1) (part 2 of 5)
Species: Homo sapiens
Database: TFLink, small- and large-scale evidence

Targets, continued:
CTHRC1, CTIF, CTNNA1, CTNNA2, CTNNA3, CTNNAL1, CTNNB1, CTNNBIP1, CTNNBL1, CTNND1, CTNND2, CTNS, CTPS1, CTPS2, CTR9, CTRB1, CTSA, CTSB, CTSC, CTSD, CTSF, CTSH, CTSK, CTSL, CTSO,
CTSS, CTSV, CTSZ, CTTN, CTTNBP2, CTTNBP2NL, CTU1, CTU2, CTXN1, CTXN2, CTXND1, CTXND2, CUBN, CUEDC1, CUEDC2, CUL1, CUL2, CUL3, CUL4A, CUL4B, CUL5, CUL7, CUL9, CUTA, CUTC,
CUX1, CUX2, CUZD1, CWC15, CWC22, CWC25, CWC27, CWF19L1, CWF19L2, CX3CR1, CXADR, CXCL10, CXCL11, CXCL12, CXCL14, CXCL16, CXCL17, CXCL2, CXCL3, CXCL8, CXCR1, CXCR3, CXCR4, CXorf38, CXorf58,
CXorf66, CXXC1, CXXC4, CXXC5, CYB561, CYB561A3, CYB561D1, CYB561D2, CYB5A, CYB5B, CYB5D1, CYB5D2, CYB5R1, CYB5R2, CYB5R3, CYB5R4, CYB5R5, CYBA, CYBB, CYBC1, CYBRD1, CYC1, CYCS, CYFIP1, CYFIP2,
CYGB, CYLD, CYP11A1, CYP19A1, CYP1A1, CYP1B1, CYP20A1, CYP21A2, CYP24A1, CYP26A1, CYP26B1, CYP27A1, CYP27C1, CYP2E1, CYP2J2, CYP2R1, CYP2S1, CYP2U1, CYP2W1, CYP39A1, CYP3A43, CYP3A5, CYP46A1, CYP4B1, CYP4F11,
CYP4F12, CYP4F22, CYP4F3, CYP4F8, CYP4V2, CYP51A1, CYREN, CYRIA, CYRIB, CYS1, CYSLTR1, CYSLTR2, CYSRT1, CYSTM1, CYTH1, CYTH2, CYTH3, CYTH4, CYTIP, CZIB, D2HGDH, DAAM1, DAAM2, DAB1, DAB2,
DAB2IP, DACH1, DACT1, DACT3, DAD1, DAG1, DAGLA, DAGLB, DALRD3, DAND5, DAO, DAP, DAP3, DAPK1, DAPK2, DAPK3, DAPP1, DARS1, DARS2, DAW1, DAXX, DAZAP1, DAZAP2, DBF4, DBF4B,
DBI, DBN1, DBNDD1, DBNDD2, DBNL, DBP, DBR1, DBT, DBX1, DBX2, DCAF1, DCAF10, DCAF11, DCAF12, DCAF12L2, DCAF13, DCAF15, DCAF16, DCAF17, DCAF4, DCAF5, DCAF6, DCAF7, DCAF8, DCAKD,
DCBLD1, DCBLD2, DCC, DCDC2, DCDC2B, DCHS1, DCK, DCLK1, DCLK2, DCLK3, DCLRE1A, DCLRE1B, DCLRE1C, DCN, DCP1A, DCP1B, DCP2, DCPH1, DCPS, DCST2, DCSTAMP, DCTD, DCTN1, DCTN2, DCTN3,
DCTN4, DCTN5, DCTN6, DCTPP1, DCUN1D1, DCUN1D2, DCUN1D3, DCUN1D4, DCUN1D5, DCXR, DDA1, DDAH1, DDAH2, DDB1, DDB2, DDHD1, DDHD2, DDI2, DDIAS, DDIT3, DDIT4, DDIT4L, DDN, DDO, DDOST,
DDR1, DDR2, DDRGK1, DDX1, DDX10, DDX11, DDX17, DDX18, DDX19A, DDX19B, DDX20, DDX21, DDX23, DDX24, DDX25, DDX27, DDX28, DDX31, DDX39A, DDX39B, DDX3X, DDX3Y, DDX41, DDX42, DDX43,
DDX46, DDX47, DDX49, DDX5, DDX50, DDX51, DDX52, DDX54, DDX55, DDX56, DDX59, DDX6, DDX60, DDX60L, DEAF1, DECR1, DECR2, DEDD, DEDD2, DEF6, DEF8, DEFB1, DEFB112, DEFB121, DEFB124,
DEFB135, DEGS1, DEK, DELE1, DELEC1, DEMA1, DENND10, DENND11, DENND1A, DENND1B, DENND1C, DENND2A, DENND2B, DENND2C, DENND2D, DENND3, DENND4A, DENND4B, DENND4C, DENND5A, DENND5B, DENND6A, DENND6B, DENR, DEPDC1,
DEPDC1B, DEPDC4, DEPDC5, DEPDC7, DEPP1, DEPTOR, DERA, DERL1, DERL2, DERL3, DERPC, DES, DESI1, DESI2, DET1, DEXI, DFFA, DFFB, DGAT1, DGAT2, DGAT2L6, DGCR2, DGCR6L, DGCR8, DGKA,
DGKB, DGKD, DGKE, DGKG, DGKH, DGKI, DGKQ, DGKZ, DGLUCY, DGUOK, DHCR24, DHCR7, DHDDS, DHDH, DHFR, DHFR2, DHODH, DHPS, DHRS1, DHRS11, DHRS12, DHRS13, DHRS3, DHRS4, DHRS4L2,
DHRS7, DHRS7B, DHRS9, DHRSX, DHTKD1, DHX15, DHX16, DHX29, DHX30, DHX32, DHX33, DHX34, DHX35, DHX36, DHX37, DHX38, DHX40, DHX57, DHX58, DHX8, DHX9, DIABLO, DIAPH1, DIAPH2, DIAPH3,
DICER1, DIDO1, DIMT1, DIO1, DIO2, DIO3, DIP2A, DIP2B, DIP2C, DIPK1A, DIPK1B, DIPK1C, DIPK2A, DIRAS1, DIRAS2, DIS3, DIS3L, DIS3L2, DISC1, DISP1, DISP2, DISP3, DIXDC1, DKC1, DKFZp434P228,
DKK1, DKK2, DKK3, DKK4, DKKL1, DLAT, DLC1, DLD, DLEU1, DLG1, DLG2, DLG3, DLG4, DLG5, DLGAP1, DLGAP2, DLGAP3, DLGAP4, DLGAP5, DLK1, DLK2, DLL1, DLL3, DLL4, DLST,
DLX1, DLX2, DLX3, DLX4, DLX6, DMAC2, DMAC2L, DMAP1, DMC1, DMD, DMGDH, DMKN, DMPK, DMRT2, DMRT3, DMRTA1, DMRTA2, DMTF1, DMTN, DMWD, DMXL1, DMXL2, DNA2, DNAAF1, DNAAF10,
DNAAF11, DNAAF19, DNAAF2, DNAAF3, DNAAF4, DNAAF5, DNAAF6, DNAAF8, DNAAF9, DNAH1, DNAH10OS, DNAH11, DNAH12, DNAH14, DNAH17, DNAH2, DNAH3, DNAH5, DNAH6, DNAH7, DNAH8, DNAH9, DNAI1, DNAI3, DNAI4,
DNAI7, DNAJA1, DNAJA2, DNAJA3, DNAJA4, DNAJB1, DNAJB11, DNAJB12, DNAJB13, DNAJB14, DNAJB2, DNAJB4, DNAJB5, DNAJB6, DNAJB8, DNAJB9, DNAJC1, DNAJC10, DNAJC11, DNAJC12, DNAJC13, DNAJC14, DNAJC16, DNAJC17, DNAJC18,
DNAJC19, DNAJC2, DNAJC21, DNAJC22, DNAJC24, DNAJC25, DNAJC25-GNG10, DNAJC27, DNAJC28, DNAJC3, DNAJC30, DNAJC4, DNAJC5, DNAJC5B, DNAJC6, DNAJC7, DNAJC8, DNAJC9, DNAL1, DNAL4, DNASE1, DNASE1L1, DNASE1L2, DNASE1L3, DNASE2,
DNASE2B, DNER, DNHD1, DNLZ, DNM1, DNM1L, DNM2, DNM3, DNMBP, DNMT1, DNMT3A, DNMT3B, DNPEP, DNPH1, DNTTIP1, DNTTIP2, DOC2A, DOC2B, DOCK1, DOCK10, DOCK11, DOCK2, DOCK3, DOCK4, DOCK5,
DOCK6, DOCK7, DOCK8, DOCK9, DOHH, DOK1, DOK2, DOK3, DOK4, DOK5, DOK6, DOK7, DOLK, DOLPP1, DONSON, DOP1A, DOP1B, DORIP1, DOT1L, DPAGT1, DPCD, DPEP1, DPEP2NB, DPF1, DPF2,
DPF3, DPH1, DPH2, DPH3, DPH5, DPH6, DPH7, DPM1, DPM2, DPM3, DPP3, DPP4, DPP7, DPP8, DPP9, DPPA2, DPY19L1, DPY19L2, DPY19L3, DPY19L4, DPY30, DPYD, DPYS, DPYSL2, DPYSL3,
DPYSL4, DPYSL5, DQX1, DR1, DRAM1, DRAM2, DRAP1, DRAXIN, DRC1, DRC10, DRC11, DRC12, DRC2, DRC3, DRC4, DRC7, DRC8, DRC9, DRD1, DRD3, DRD4, DRG1, DRG2, DRGX, DROSHA,
DSC2, DSCAML1, DSCC1, DSE, DSG2, DSN1, DSP, DSPP, DST, DSTN, DSTYK, DTD1, DTD2, DTHD1, DTL, DTNA, DTNB, DTNBP1, DTWD1, DTWD2, DTX2, DTX3, DTX3L, DTX4, DTYMK,
DUS1L, DUS2, DUS3L, DUS4L, DUSP1, DUSP10, DUSP11, DUSP12, DUSP13B, DUSP14, DUSP15, DUSP16, DUSP18, DUSP19, DUSP2, DUSP21, DUSP22, DUSP23, DUSP28, DUSP29, DUSP3, DUSP4, DUSP5, DUSP6, DUSP7,
DUSP8, DUSP9, DUT, DUX4, DVL1, DVL2, DVL3, DXO, DYM, DYNC1H1, DYNC1I1, DYNC1I2, DYNC1LI1, DYNC1LI2, DYNC2H1, DYNC2I1, DYNC2I2, DYNC2LI1, DYNLL1, DYNLL2, DYNLRB1, DYNLRB2, DYNLT1, DYNLT2, DYNLT2B,
DYNLT3, DYNLT4, DYRK1A, DYRK1B, DYRK2, DYRK3, DYRK4, DYSF, DZANK1, DZIP1, DZIP1L, DZIP3, E2F1, E2F2, E2F3, E2F4, E2F5, E2F6, E2F7, E2F8, E4F1, EAF1, EAF2, EAPP, EARS2,
EBAG9, EBF1, EBF2, EBF3, EBF4, EBI3, EBNA1BP2, EBP, EBPL, ECD, ECE1, ECE2, ECEL1, ECH1, ECHDC1, ECHDC2, ECHS1, ECI1, ECI2, ECM1, ECM2, ECPAS, ECSCR, ECSIT, ECT2,
EDA, EDA2R, EDARADD, EDC3, EDC4, EDEM1, EDEM2, EDEM3, EDF1, EDIL3, EDN1, EDN2, EDNRA, EDRF1, EEA1, EED, EEF1A1, EEF1A2, EEF1AKMT1, EEF1AKMT2, EEF1AKMT3, EEF1AKMT4, EEF1AKMT4-ECE2, EEF1B2, EEF1D,
EEF1E1, EEF1E1-BLOC1S5, EEF1G, EEF2, EEF2K, EEF2KMT, EEFSEC, EEIG1, EEIG2, EEPD1, EFCAB10, EFCAB11, EFCAB12, EFCAB13, EFCAB14, EFCAB5, EFCAB6, EFCAB7, EFCC1, EFEMP1, EFEMP2, EFHB, EFHC1, EFHD1, EFHD2,
EFL1, EFNA1, EFNA2, EFNA3, EFNA4, EFNA5, EFNB1, EFNB2, EFNB3, EFR3A, EFR3B, EFTUD2, EGF, EGFL7, EGFLAM, EGFR, EGLN1, EGLN2, EGLN3, EGR1, EGR2, EGR3, EGR4, EHBP1, EHBP1L1,
EHD1, EHD2, EHD3, EHD4, EHF, EHHADH, EHMT1, EHMT2, EI24, EID1, EID2, EID2B, EID3, EIF1, EIF1AD, EIF1AX, EIF1AY, EIF1B, EIF2A, EIF2AK1, EIF2AK2, EIF2AK3, EIF2AK4, EIF2B1, EIF2B2,
EIF2B3, EIF2B4, EIF2B5, EIF2D, EIF2S1, EIF2S2, EIF2S3, EIF3A, EIF3B, EIF3D, EIF3E, EIF3F, EIF3G, EIF3H, EIF3I, EIF3J, EIF3K, EIF3L, EIF3M, EIF4A1, EIF4A2, EIF4A3, EIF4B, EIF4E, EIF4E1B,
EIF4E2, EIF4E3, EIF4EBP1, EIF4EBP2, EIF4EBP3, EIF4ENIF1, EIF4G1, EIF4G2, EIF4G3, EIF4H, EIF5, EIF5A, EIF5A2, EIF5B, EIF6, EIPR1, ELAC1, ELAC2, ELANE, ELAPOR1, ELAPOR2, ELAVL1, ELAVL2, ELAVL3, ELAVL4,
ELF1, ELF2, ELF3, ELF4, ELF5, ELFN1, ELFN2, ELK1, ELK3, ELK4, ELL, ELL2, ELL3, ELMO1, ELMO2, ELMO3, ELMOD1, ELMOD2, ELMOD3, ELN, ELOA, ELOA2, ELOB, ELOC, ELOF1,
ELOVL1, ELOVL2, ELOVL3, ELOVL4, ELOVL5, ELOVL6, ELOVL7, ELP1, ELP2, ELP3, ELP4, ELP5, ELP6, ELSPBP1, EMB, EMC1, EMC10, EMC2, EMC3, EMC4, EMC6, EMC7, EMC8, EMC9, EMD,
EME1, EME2, EMG1, EMID1, EMILIN1, EMILIN2, EMILIN3, EML1, EML2, EML3, EML4, EML5, EML6, EMP1, EMP2, EMP3, EMSY, EMX1, EMX2, EN1, EN2, ENAH, ENC1, ENDOD1, ENDOG,
ENDOU, ENDOV, ENG, ENGASE, ENHO, ENKD1, ENKUR, ENO1, ENO2, ENO3, ENO4, ENOPH1, ENOSF1, ENOX1, ENOX2, ENPP1, ENPP2, ENPP3, ENPP4, ENPP6, ENPP7, ENSA, ENTPD2, ENTPD4, ENTPD5,
ENTPD6, ENTPD7, ENTPD8, ENTR1, ENTREP1, ENTREP2, ENTREP3, ENY2, EOGT, EOLA1, EOLA2, EOMES, EP300, EP400, EP400P1, EPAS1, EPB41, EPB41L1, EPB41L2, EPB41L3, EPB41L4A, EPB41L4B, EPB41L5, EPC1, EPC2,
EPCAM, EPDR1, EPG5, EPGN, EPHA1, EPHA10, EPHA2, EPHA3, EPHA4, EPHA5, EPHA6, EPHA7, EPHA8, EPHB1, EPHB2, EPHB3, EPHB4, EPHB6, EPHX1, EPHX2, EPHX3, EPHX4, EPM2A, EPM2AIP1, EPN1,
EPN2, EPN3, EPO, EPOP, EPOR, EPPIN, EPPK1, EPRS1, EPS15, EPS15L1, EPS8, EPS8L1, EPS8L2, EPS8L3, EPSTI1, EPX, ERAL1, ERAP1, ERAP2, ERBB2, ERBB3, ERBB4, ERBIN, ERC1, ERC2,
ERCC1, ERCC2, ERCC3, ERCC4, ERCC5, ERCC6, ERCC6L, ERCC6L2, ERCC8, EREG, ERF, ERFE, ERG, ERG28, ERGIC1, ERGIC2, ERGIC3, ERH, ERI1, ERI2, ERI3, ERICH1, ERICH6, ERLEC1, ERLIN1,
ERLIN2, ERLN, ERMAP, ERMARD, ERMN, ERMP1, ERN1, ERN2, ERO1A, ERO1B, ERP27, ERP29, ERP44, ERRFI1, ERV3-1, ERVFRD-1, ERVK3-1, ERVMER34-1, ESAM, ESCO1, ESCO2, ESD, ESF1, ESM1, ESPL1,
ESPN, ESPNL, ESR2, ESRP1, ESRP2, ESRRA, ESRRB, ESS2, ESYT1, ESYT2, ESYT3, ETAA1, ETF1, ETFA, ETFB, ETFBKMT, ETFDH, ETFRF1, ETHE1, ETNK1, ETNK2, ETNPPL, ETS1, ETS2, ETV1,
ETV2, ETV3, ETV3L, ETV4, ETV5, ETV6, ETV7, EVA1A, EVA1B, EVA1C, EVC, EVC2, EVI2A, EVI2B, EVI5, EVI5L, EVL, EVPL, EVPLL, EVX1, EWSR1, EXD1, EXD2, EXD3, EXO1,
EXO5, EXOC1, EXOC2, EXOC3, EXOC3L1, EXOC3L4, EXOC4, EXOC5, EXOC6, EXOC6B, EXOC7, EXOC8, EXOG, EXOSC1, EXOSC10, EXOSC2, EXOSC3, EXOSC4, EXOSC5, EXOSC6, EXOSC7, EXOSC8, EXOSC9, EXPH5, EXT1,
EXT2, EXTL1, EXTL2, EXTL3, EYA1, EYA3, EYA4, EYS, EZH1, EZH2, EZR, F11R, F12, F13A1, F13B, F2, F2R, F2RL1, F2RL2, F2RL3, F3, F5, F7, F8, FA2H,
FAABTP, FAAH, FAAH2, FAAP100, FAAP20, FAAP24, FABP1, FABP2, FABP3, FABP4, FABP5, FABP6, FADD, FADS1, FADS2, FADS3, FAF1, FAF2, FAH, FAHD1, FAHD2A, FAHD2B, FAIM, FAM107A, FAM107B,
FAM110A, FAM110B, FAM110C, FAM111A, FAM111B, FAM114A1, FAM114A2, FAM117A, FAM117B, FAM120A, FAM120AOS, FAM120B, FAM120C, FAM124A, FAM131A, FAM131B, FAM131C, FAM133A, FAM133B, FAM135A, FAM135B, FAM13A, FAM13B, FAM13C, FAM149A,
FAM149B1, FAM151B, FAM156A, FAM161A, FAM161B, FAM162A, FAM162B, FAM163B, FAM167A, FAM167B, FAM168A, FAM168B, FAM169A, FAM171A1, FAM171A2, FAM171B, FAM174A, FAM174B, FAM174C, FAM177A1, FAM177B, FAM178B, FAM181B, FAM182B, FAM184A,
FAM185A, FAM186A, FAM187A, FAM193A, FAM193B, FAM199X, FAM204A, FAM20A, FAM20B, FAM20C, FAM216A, FAM217B, FAM218A, FAM219A, FAM219B, FAM220A, FAM221A, FAM221B, FAM222A, FAM222B, FAM227A, FAM227B, FAM228B, FAM229A, FAM229B,
FAM234A, FAM234B, FAM237A, FAM237B, FAM240B, FAM240C, FAM241A, FAM241B, FAM24B, FAM32A, FAM3A, FAM3C, FAM3D, FAM43A, FAM43B, FAM47E, FAM50A, FAM50B, FAM53A, FAM53B, FAM53C, FAM76A, FAM76B, FAM78A, FAM78B,
FAM81A, FAM81B, FAM86B1, FAM86B2, FAM86C1P, FAM89A, FAM89B, FAM8A1, FAM91A1, FAM9B, FAN1, FANCA, FANCB, FANCC, FANCD2, FANCE, FANCF, FANCG, FANCI, FANCL, FANCM, FANK1, FAP, FAR1, FAR2,
FARP1, FARP2, FARS2, FARSA, FARSB, FAS, FASN, FASTK, FASTKD1, FASTKD2, FASTKD3, FASTKD4, FASTKD5, FAT1, FAT3, FAT4, FAU, FAXC, FAXDC2, FBF1, FBH1, FBL, FBLIM1, FBLL1, FBLN1,
FBLN2, FBLN5, FBLN7, FBN1, FBN2, FBN3, FBP1, FBRS, FBRSL1, FBXL12, FBXL13, FBXL14, FBXL15, FBXL16, FBXL17, FBXL18, FBXL19, FBXL2, FBXL20, FBXL3, FBXL4, FBXL5, FBXL6, FBXL7, FBXL8,
FBXL9P, FBXO10, FBXO11, FBXO15, FBXO16, FBXO17, FBXO2, FBXO21, FBXO22, FBXO24, FBXO25, FBXO27, FBXO28, FBXO3, FBXO30, FBXO31, FBXO32, FBXO33, FBXO34, FBXO36, FBXO38, FBXO39, FBXO4, FBXO41, FBXO42,
FBXO43, FBXO44, FBXO45, FBXO46, FBXO47, FBXO48, FBXO5, FBXO6, FBXO7, FBXO8, FBXO9, FBXW11, FBXW2, FBXW4, FBXW5, FBXW7, FBXW8, FBXW9, FCAMR, FCER1A, FCER1G, FCER2, FCF1, FCGR1A, FCGR1BP,
FCGR2A, FCGRT, FCHO1, FCHO2, FCHSD1, FCHSD2, FCMR, FCRL1, FCRL4, FCRL5, FCRL6, FCRLA, FCRLB, FCSK, FDFT1, FDPS, FDX1, FDX2, FDXACB1, FDXR, FECH, FEM1A, FEM1B, FEM1C, FEN1,
FER, FERMT1, FERMT2, FERMT3, FERRY3, FES, FEV, FEZ1, FEZ2, FEZF2, FFAR2, FFAR3, FFAR4, FGA, FGB, FGD1, FGD2, FGD3, FGD4, FGD5, FGD6, FGF1, FGF10, FGF11, FGF12,
FGF13, FGF14, FGF18, FGF19, FGF2, FGF20, FGF21, FGF22, FGF5, FGF7, FGF8, FGF9, FGFBP2, FGFBP3, FGFR1, FGFR1OP2, FGFR2, FGFR3, FGFR4, FGFRL1, FGGY, FGL1, FGR, FH, FHAD1,
FHIP1A, FHIP1B, FHIP2A, FHIP2B, FHIT, FHL1, FHL2, FHL3, FHOD1, FHOD3, FIBCD1, FIBIN, FIBP, FICD, FIG4, FIGN, FIGNL1, FILIP1, FILIP1L, FIMP1, FIP1L1, FIRRM, FIS1, FITM2, FIZ1,
FJX1, FKBP10, FKBP11, FKBP14, FKBP15, FKBP1A, FKBP1B, FKBP2, FKBP3, FKBP4, FKBP5, FKBP7, FKBP8, FKBP9, FKBPL, FKRP, FKSG49, FKSG59, FKSG63, FKTN, FLACC1, FLAD1, FLCN, FLI1, FLII,
FLNA, FLNB, FLNC, FLOT1, FLOT2, FLRT2, FLRT3, FLT1, FLT3, FLT3LG, FLT4, FLVCR1, FLVCR2, FLYWCH1, FLYWCH2, FMC1, FMN1, FMN2, FMNL1, FMNL2, FMNL3, FMO1, FMO4, FMO5, FMOD,
FMR1, FN1, FN3K, FN3KRP, FNBP1, FNBP1L, FNBP4, FNDC1, FNDC10, FNDC11, FNDC3A, FNDC3B, FNDC4, FNDC5, FNDC7, FNDC8, FNIP1, FNIP2, FNTA, FNTB, FOCAD, FOLH1, FOLR1, FOLR2, FOLR3,
FOS, FOSB, FOSL1, FOSL2, FOXA1, FOXA3, FOXC1, FOXC2, FOXD1, FOXD3, FOXE1, FOXF1, FOXF2, FOXH1, FOXI3, FOXJ1, FOXJ2, FOXJ3, FOXK1, FOXK2, FOXL1, FOXL2, FOXL2NB, FOXM1, FOXN2,
FOXN3, FOXN4, FOXO1, FOXO3, FOXO4, FOXO6, FOXP1, FOXP2, FOXP4, FOXQ1, FOXRED1, FOXRED2, FOXS1, FPGS, FPGT, FPR1, FPR2, FPR3, FRA10AC1, FRAS1, FRAT1, FRAT2, FREM1, FREM2, FREM3,
FRG1, FRK, FRMD1, FRMD3, FRMD4A, FRMD4B, FRMD5, FRMD6, FRMD8, FRMPD1, FRMPD2, FRMPD4, FRRS1, FRS2, FRS3, FRY, FRYL, FSAF1, FSBP, FSCN1, FSCN2, FSCN3, FSD1, FSD1L, FSD2,
FSIP1, FSIP2, FST, FSTL1, FSTL3, FSTL4, FSTL5, FTCD, FTCDNL1, FTH1, FTL, FTO, FTSJ1, FTSJ3, FUBP1, FUBP3, FUCA1, FUCA2, FUNDC1, FUNDC2, FUOM, FURIN, FUS, FUT1, FUT3,
FUT4, FUT5, FUT6, FUT7, FUT8, FUZ, FXN, FXR1, FXR2, FXYD1, FXYD2, FXYD3, FXYD5, FXYD6, FXYD7, FYB1, FYCO1, FYN, FYRD1, FYTTD1, FZD1, FZD10, FZD2, FZD3, FZD4,
FZD5, FZD6, FZD7, FZD8, FZD9, FZR1, G2E3, G3BP1, G3BP2, G6PC3, G6PD, GAA, GAB1, GAB2, GAB3, GABARAP, GABARAPL1, GABARAPL2, GABBR1, GABBR2, GABPA, GABPB1, GABPB2, GABRA1, GABRA5,
GABRB3, GABRD, GABRE, GABRG3, GABRP, GABRR1, GABRR2, GAD1, GAD2, GADD45A, GADD45B, GADD45G, GADD45GIP1, GADL1, GAK, GAL3ST1, GAL3ST2, GAL3ST4, GALC, GALE, GALK1, GALK2, GALM, GALNS, GALNT1,
GALNT10, GALNT11, GALNT12, GALNT13, GALNT14, GALNT15, GALNT16, GALNT17, GALNT18, GALNT2, GALNT3, GALNT4, GALNT6, GALNT7, GALNT8, GALNT9, GALNTL6, GALT, GAMT, GAN, GANAB, GANC, GAP43, GAPDH, GAPT,
GAPVD1, GAR1, GAREM1, GAREM2, GARIN2, GARIN4, GARIN5A, GARNL3, GARRE1, GARS1, GART, GAS1, GAS2, GAS2L1, GAS2L3, GAS6, GAS7, GASK1A, GASK1B, GATA2, GATA3, GATA4, GATA5, GATA6, GATAD1,
GATAD2A, GATAD2B, GATB, GATC, GATD1, GATD3B, GATM, GBA1, GBA2, GBE1, GBF1, GBGT1, GBP2, GBP3, GBP5, GBP6, GBX1, GBX2, GCA, GCAT, GCC1, GCC2, GCDH, GCFC2, GCG,
GCGR, GCH1, GCHFR, GCLC, GCLM, GCN1, GCNT1, GCNT2, GCNT3, GCSAM, GCSH, GDA, GDAP1, GDAP1L1, GDAP2, GDE1, GDF1, GDF11, GDF15, GDF5, GDF5-AS1, GDF6, GDF9, GDI1, GDI2,
GDNF, GDPD1, GDPD3, GDPD4, GDPD5, GDPGP1, GEM, GEMIN2, GEMIN4, GEMIN5, GEMIN6, GEMIN7, GEMIN8, GEN1, GET1, GET3, GET4, GFAP, GFER, GFI1, GFI1B, GFM1, GFM2, GFOD1, GFOD2,
GFPT1, GFPT2, GFRA1, GFRA2, GFRA3, GFUS, GGA1, GGA2, GGA3, GGACT, GGCT, GGCX, GGH, GGN, GGNBP2, GGPS1, GGT1, GGT6, GGT7, GGTLC2, GH1, GH2, GHDC, GHITM, GHR,
GHRHR, GHRL, GID4, GID8, GIGYF1, GIGYF2, GIMAP1, GIMAP1-GIMAP5, GIMAP2, GIMAP4, GIMAP5, GIMAP6, GIMAP8, GIN1, GINM1, GINS1, GINS2, GINS3, GINS4, GIPC1, GIPC2, GIPR, GIT1, GIT2, GJA1,
GJA3, GJA5, GJB2, GJB3, GJB4, GJB7, GJC1, GJC2, GJC3, GJD2, GK, GK5, GKAP1, GKN1, GLA, GLB1, GLB1L, GLB1L2, GLB1L3, GLCCI1, GLCE, GLDC, GLDN, GLE1, GLG1,
GLI1, GLI2, GLI3, GLI4, GLIPR1, GLIPR1L1, GLIPR1L2, GLIPR2, GLIS1, GLIS2, GLIS3, GLMN, GLMP, GLO1, GLOD4, GLOD5, GLP1R, GLP2R, GLRA1, GLRB, GLRX, GLRX2, GLRX3, GLRX5, GLS,
GLS2, GLT8D1, GLT8D2, GLTP, GLTPD2, GLUD1, GLUD2, GLUL, GLYAT, GLYATL2, GLYATL3, GLYCTK, GLYR1, GM2A, GMCL1, GMDS, GMEB1, GMEB2, GMFB, GMFG, GMIP, GMNC, GMNN, GMPPA, GMPPB,
GMPR, GMPR2, GMPS, GNA11, GNA12, GNA13, GNA15, GNAI1, GNAI2, GNAI3, GNAL, GNAO1, GNAQ, GNAS, GNAT1, GNAT2, GNAZ, GNB1, GNB1L, GNB2, GNB4, GNB5, GNE, GNG10, GNG11,
GNG12, GNG2, GNG3, GNG4, GNG5, GNG7, GNL1, GNL2, GNL3, GNL3L, GNMT, GNPAT, GNPDA1, GNPDA2, GNPNAT1, GNPTAB, GNPTG, GNS, GOLGA1, GOLGA2, GOLGA3, GOLGA4, GOLGA5, GOLGA7, GOLGA7B,
GOLGA8A, GOLGA8B, GOLGA8H, GOLGA8M, GOLGB1, GOLIM4, GOLM1, GOLM2, GOLPH3, GOLPH3L, GOLT1B, GON4L, GON7, GOPC, GORAB, GORASP1, GORASP2, GOSR1, GOSR2, GOT1, GOT1L1, GOT2, GPA33, GPAA1, GPALPP1,
GPAM, GPANK1, GPAT3, GPAT4, GPATCH1, GPATCH11, GPATCH2, GPATCH2L, GPATCH3, GPATCH4, GPATCH8, GPBAR1, GPBP1, GPBP1L1, GPC1, GPC2, GPC3, GPC4, GPC5, GPC6, GPCPD1, GPD1, GPD1L, GPD2, GPER1,
GPHB5, GPHN, GPHRA, GPHRB, GPI, GPIHBP1, GPKOW, GPLD1, GPM6A, GPM6B, GPN1, GPN2, GPN3, GPNMB, GPR101, GPR107, GPR108, GPR12, GPR132, GPR135, GPR137, GPR137B, GPR137C, GPR141, GPR143,
GPR146, GPR15, GPR150, GPR153, GPR155, GPR156, GPR157, GPR158, GPR160, GPR161, GPR162, GPR17, GPR171, GPR173, GPR176, GPR18, GPR180, GPR183, GPR19, GPR20, GPR21, GPR22, GPR26, GPR27, GPR3,
GPR34, GPR35, GPR37, GPR37L1, GPR39, GPR4, GPR6, GPR61, GPR62, GPR63, GPR65, GPR68, GPR78, GPR82, GPR83, GPR84, GPR85, GPR87, GPR88, GPRASP1, GPRASP3, GPRC5A, GPRC5B, GPRC5C, GPRIN1,
GPRIN3, GPS1, GPS2, GPSM1, GPSM2, GPSM3, GPT, GPT2, GPX1, GPX4, GPX7, GPX8, GRAMD1A, GRAMD1B, GRAMD1C, GRAMD2B, GRAMD4, GRAP2, GRB10, GRB14, GRB2, GRB7, GREB1, GREB1L, GREM1,
GREM2, GREP1, GRHL1, GRHL2, GRHL3, GRHPR, GRIA2, GRIA3, GRIA4, GRID1, GRID2IP, GRIFIN, GRIK2, GRIK3, GRIK4, GRIN1, GRIN2A, GRIN2B, GRIN2C, GRIN3A, GRIN3B, GRINA, GRIP1, GRIP2, GRIPAP1,
GRK1, GRK2, GRK3, GRK4, GRK5, GRK6, GRM1, GRM2, GRM3, GRM4, GRM7, GRM8, GRN, GRP, GRPEL1, GRPEL2, GRPR, GRSF1, GRTP1, GRWD1, GRXCR2, GSAP, GSDMB, GSDMC, GSDMD,
GSDME, GSE1, GSG1, GSG1L, GSK3A, GSK3B, GSKIP, GSN, GSPT1, GSPT2, GSR, GSS, GSTA3, GSTA4, GSTCD, GSTK1, GSTM1, GSTM2, GSTM3, GSTM4, GSTO1, GSTO2, GSTP1, GSTZ1, GSX1,
GSX2, GTF2A1, GTF2A2, GTF2B, GTF2E1, GTF2E2, GTF2F1, GTF2F2, GTF2H1, GTF2H2C, GTF2H3, GTF2H4, GTF2H5, GTF2I, GTF2IRD1, GTF3A, GTF3C1, GTF3C2, GTF3C3, GTF3C4, GTF3C5, GTF3C6, GTPBP1, GTPBP10, GTPBP2,
GTPBP3, GTPBP4, GTPBP6, GTPBP8, GTSE1, GTSF1, GTSF1L, GUCA1A, GUCA2A, GUCA2B, GUCD1, GUCY1A2, GUCY1B1, GUCY2F, GUF1, GUK1, GULP1, GUSB, GVQW3, GXYLT1, GXYLT2, GYG1, GYG2, GYPC, GYS1,
GZF1, GZMA, GZMM, H1-0, H1-1, H1-10, H1-2, H1-3, H1-4, H1-5, H2AC11, H2AC12, H2AC14, H2AC18, H2AC20, H2AC21, H2AC25, H2AC4, H2AC6, H2AC7, H2AJ, H2AX, H2AZ1, H2AZ2, H2BC11,
H2BC12, H2BC13, H2BC14, H2BC15, H2BC17, H2BC18, H2BC21, H2BC26, H2BC3, H2BC4, H2BC5, H2BC9, H3-3A, H3C1, H3C15, H4C1, H6PD, HAAO, HABP2, HABP4, HACD1, HACD2, HACD3, HACD4, HACE1,
HACL1, HACL2, HADH, HADHA, HADHB, HAGH, HAGHL, HAL, HAMP, HAND2, HAO2, HAP1, HAPLN1, HAPLN2, HAPLN3, HAPLN4, HAPSTR1, HARBI1, HARS1, HARS2, HAS3, HASPIN, HAT1, HAUS1, HAUS2,
HAUS3, HAUS4, HAUS5, HAUS6, HAUS7, HAUS8, HAVCR1, HAVCR2, HAX1, HBA1, HBEGF, HBM, HBP1, HBQ1, HBS1L, HBZ, HCAR2, HCAR3, HCCS, HCFC1, HCFC1R1, HCFC2, HCK, HCLS1, HCN1,
HCN2, HCN3, HCRT, HCRTR1, HCST, HDAC1, HDAC10, HDAC11, HDAC2, HDAC3, HDAC4, HDAC5, HDAC6, HDAC7, HDAC8, HDAC9, HDDC2, HDDC3, HDGF, HDGFL2, HDGFL3, HDHD2, HDHD3, HDHD5, HDIP1,
HDLBP, HDX, HEATR1, HEATR3, HEATR4, HEATR5A, HEATR5B, HEATR6, HEBP1, HEBP2, HECA, HECTD1, HECTD2, HECTD3, HECTD4, HECW1, HECW2, HEG1, HELB, HELLS, HELQ, HELT, HELZ, HELZ2, HEMK1,
HEMK2, HENMT1, HEPN1, HERC1, HERC3, HERC4, HERC5, HERC6, HERPUD1, HERPUD2, HES1, HES2, HES4, HES5, HES6, HES7, HESX1, HEXA, HEXB, HEXD, HEXIM1, HEXIM2, HEY1, HEY2, HEYL,
HFE, HFM1, HGD, HGF, HGFAC, HGH1, HGS, HGSNAT, HHAT, HHATL, HHEX, HHIP, HHLA2, HIBADH, HIBCH, HIC1, HIC2, HID1, HIF1A, HIF1AN, HIF3A, HIGD1A, HIGD2A, HIGD2B, HIKESHI,
HILPDA, HINFP, HINT1, HINT2, HINT3, HIP1, HIP1R, HIPK1, HIPK2, HIPK3, HIRA, HIRIP3, HIVEP1, HIVEP2, HIVEP3, HJURP, HJV, HK1, HK2, HK3, HKDC1, HLA-A, HLA-B, HLA-C, HLA-DMA,
HLA-DMB, HLA-DPA1, HLA-F, HLA-G, HLCS, HLF, HLTF, HLX, HM13, HMBOX1, HMBS, HMCES, HMCN1, HMCN2, HMG20A, HMG20B, HMGA1, HMGA2, HMGB1, HMGB2, HMGB3, HMGCL, HMGCR, HMGCS1, HMGN1,
HMGN2, HMGN3, HMGN4, HMGN5, HMGXB3, HMGXB4, HMMR, HMOX1, HMOX2, HMSD, HMX1, HMX2, HMX3, HNF1A, HNF1B, HNF4A, HNF4G, HNMT, HNRNPA0, HNRNPA1, HNRNPA2B1, HNRNPA3, HNRNPAB, HNRNPC, HNRNPD,
HNRNPDL, HNRNPF, HNRNPH1, HNRNPH2, HNRNPH3, HNRNPK, HNRNPL, HNRNPLL, HNRNPM, HNRNPR, HNRNPU, HNRNPUL1, HNRNPUL2, HNRNPUL2-BSCL2, HOATZ, HOGA1, HOMER1, HOMER2, HOMER3, HOMEZ, HOOK1, HOOK2, HOOK3, HOXA1, HOXA10,
HOXA11, HOXA13, HOXA3, HOXA4, HOXA5, HOXA6, HOXA7, HOXA9, HOXB13, HOXB2, HOXB3, HOXB4, HOXB5, HOXB6, HOXB7, HOXB8, HOXB9, HOXC10, HOXC11, HOXC12, HOXC13, HOXC4, HOXC5, HOXC6, HOXC8,
HOXC9, HOXD1, HOXD10, HOXD11, HOXD13, HOXD3, HOXD8, HOXD9, HP, HP1BP3, HPCA, HPCAL1, HPCAL4, HPD, HPDL, HPF1, HPGD, HPGDS, HPN, HPR, HPRT1, HPS1, HPS3, HPS4, HPS5,
HPS6, HPSE, HPX, HR, HRAS, HRC, HRCT1, HRG, HRH1, HRH2, HRH3, HRK, HROB, HS1BP3, HS2ST1, HS3ST2, HS3ST3A1, HS3ST3B1, HS3ST4, HS3ST5, HS6ST1, HS6ST2, HS6ST3, HSBP1, HSBP1L1,
HSCB, HSD11B1, HSD11B1L, HSD11B2, HSD17B10, HSD17B11, HSD17B12, HSD17B14, HSD17B4, HSD17B6, HSD17B7, HSD17B8, HSD3B1, HSD3B7, HSDL1, HSDL2, HSF1, HSF2, HSF2BP, HSF4, HSH2D, HSP90AA1, HSP90AB1, HSP90B1, HSPA12A,
HSPA13, HSPA14, HSPA1A, HSPA1B, HSPA1L, HSPA2, HSPA4, HSPA4L, HSPA5, HSPA6, HSPA8, HSPA9, HSPB1, HSPB2, HSPB2-C11orf52, HSPB3, HSPB6, HSPB7, HSPB8, HSPB9, HSPBAP1, HSPBP1, HSPD1, HSPE1, HSPE1-MOB4,
HSPG2, HSPH1, HTATIP2, HTATSF1, HTD2, HTR1A, HTR1D, HTR1E, HTR2B, HTR3A, HTR3B, HTR3D, HTR3E, HTR5A, HTR6, HTR7, HTRA1, HTRA2, HTRA3, HTT, HUNK, HUS1, HUWE1, HVCN1, HYAL1,
HYAL2, HYAL3, HYCC1, HYCC2, HYI, HYKK, HYLS1, HYOU1, HYPK, IAH1, IARS1, IARS2, IBA57, IBTK, ICA1, ICA1L, ICAM1, ICAM2, ICAM3, ICAM4, ICAM5, ICE1, ICE2, ICMT, ID1,
ID2, ID3, ID4, IDE, IDH1, IDH2, IDH3A, IDH3B, IDH3G, IDI1, IDNK, IDO1, IDO2, IDS, IDUA, IER2, IER3, IER3IP1, IER5, IER5L, IFFO1, IFFO2, IFI16, IFI27, IFI27L1,
IFI27L2, IFI30, IFI35, IFI44, IFI44L, IFI6, IFIH1, IFIT1, IFIT2, IFIT3, IFIT5, IFITM1, IFITM10, IFITM2, IFITM3, IFNA14, IFNA16, IFNA5, IFNAR1, IFNAR2, IFNB1, IFNGR1, IFNGR2, IFRD1, IFRD2,
IFT122, IFT140, IFT172, IFT20, IFT22, IFT25, IFT27, IFT38, IFT43, IFT46, IFT52, IFT54, IFT56, IFT57, IFT70A, IFT70B, IFT74, IFT80, IFT81, IFT88, IFTAP, IGBP1, IGDCC3, IGDCC4, IGF1,
IGF1R, IGF2, IGF2BP1, IGF2BP2, IGF2BP3, IGF2R, IGFALS, IGFBP2, IGFBP3, IGFBP4, IGFBP5, IGFBP6, IGFBP7, IGFBPL1, IGFL2, IGFL3, IGFL4, IGFLR1, IGFN1, IGHE, IGHJ1, IGHJ2, IGHJ3, IGHMBP2, IGHV1-3,
IGHV3-15, IGHV3-23, IGHV3-74, IGHV3OR15-7, IGHV4-30-2, IGHV7-81, IGKC, IGKV2D-40, IGKV6D-41, IGLJ2, IGLJ3, IGLON5, IGLV1-36, IGLV1-47, IGLV1-51, IGLV2-33, IGLV2-8, IGLV3-19, IGLV3-21, IGLV3-22, IGLV3-32, IGLV3-9, IGLV4-69, IGLV6-57, IGLV7-46,
IGSF1, IGSF10, IGSF11, IGSF23, IGSF3, IGSF8, IGSF9, IGSF9B, IHH, IK, IKBIP, IKBKB, IKBKE, IKBKG, IKZF1, IKZF2, IKZF3, IKZF4, IKZF5, IL10RA, IL10RB, IL11, IL11RA, IL12A, IL12B,
IL12RB1, IL13RA1, IL13RA2, IL15, IL15RA, IL16, IL17B, IL17C, IL17D, IL17RA, IL17RB, IL17RC, IL17RD, IL17RE, IL17REL, IL18, IL18BP, IL18R1, IL18RAP, IL19, IL1A, IL1B, IL1R1, IL1R2, IL1RAP,
IL1RAPL2, IL1RN, IL20, IL20RA, IL20RB, IL21, IL21R, IL22, IL22RA1, IL23A, IL24, IL26, IL27RA, IL2RA, IL2RB, IL2RG, IL31RA, IL32, IL33, IL33R, IL34, IL38, IL3RA, IL40, IL4I1,
IL4R, IL5, IL5RA, IL6, IL6R, IL6ST, IL7, IL7R, ILDR2, ILF2, ILF3, ILK, ILKAP, ILRUN, IMMP1L, IMMP2L, IMMT, IMP3, IMP4, IMPA1, IMPA2, IMPACT, IMPDH1, IMPDH2, IMPG1,
IMPG2, INAFM1, INAFM2, INAVA, INCA1, INCENP, INF2, ING1, ING2, ING3, ING4, ING5, INHA, INHBA, INHBB, INHBE, INIP, INKA1, INKA2, INMT, INMT-MINDY4, INO80, INO80B, INO80B-WBP1, INO80C,
INO80D, INO80E, INPP1, INPP4A, INPP4B, INPP5A, INPP5B, INPP5D, INPP5E, INPP5F, INPP5J, INPP5K, INPPL1, INSIG1, INSIG2, INSL6, INSM1, INSM2, INSR, INSYN1, INSYN2A, INSYN2B, INTS1, INTS10, INTS11,
INTS12, INTS13, INTS14, INTS15, INTS2, INTS3, INTS4, INTS5, INTS6, INTS6L, INTS7, INTS8, INTS9, INTU, INVS, IP6K1, IP6K2, IP6K3, IPCEF1, IPMK, IPO11, IPO13, IPO4, IPO5, IPO7,
IPO8, IPO9, IPPK, IQANK1, IQCB1, IQCC, IQCE, IQCH, IQCK, IQCM, IQCN, IQGAP1, IQGAP2, IQGAP3, IQSEC1, IQSEC2, IQSEC3, IQUB, IRAG2, IRAK1, IRAK1BP1, IRAK2, IRAK3, IRAK4, IREB2,
IRF1, IRF2, IRF2BP1, IRF2BP2, IRF2BPL, IRF3, IRF4, IRF5, IRF6, IRF7, IRF8, IRF9, IRGM, IRGQ, IRS1, IRS2, IRS4, IRX2, IRX2-DT, IRX3, IRX4, IRX5, IRX6, ISCA1, ISCA2
